KEA 2013
Homo sapiens, Enrichr library Enrichr Libraries Most Popular Genes

Set type: genes that appear most often in gene set libraries or data types
Resource: http://amp.pharm.mssm.edu/Enrichr

Genes (106):
CRK, NCF1, GRB10, PRKD1, CREBBP, GRB2, NFKBIA, SYN1, CEBPB, YWHAQ, FYN, TRAF6, SYK, CDC42, MAPK8IP1, CAV1, RAF1, MAP3K7, RB1, SMAD2, CTTN, PLCG1, EEF2K, RASA1, MAPT,
MAP2K1, PPP1R14A, AKT1, MAPK14, ADRB2, LYN, MDM2, EGFR, TUBA4A, VAV1, PIK3R1, CDKN1B, STAT1, CDKN1A, HSPA1A, TH, JAK2, MYC, YWHAG, MAP3K5, ESR1, PTK2, PXN, STAT5A, NCK1,
HSP90AA1, HSF1, JUN, HSP90AB1, ABL1, TP53, MAP3K3, MAPK3, EZR, YWHAH, FLNA, RELA, PRKCD, GSK3B, IRS2, SMAD4, SHC1, KRT8, PTPN1, AR, SRRM2, TGFBR1, BRCA1, TRAF2, CTNNB1,
BAD, STAT3, CDC25B, IKBKB, TUBB, VIM, ERBB2, LCK, PTPN11, PTPN6, SMAD3, MAPK1, YWHAZ, SRC, CALM3, CALM1, STMN1, FOS, MBP, CREB1, SFN, YWHAB, CASP3, H3C1, PTK2B,
SNCA, PAK1, IRS1, CDC37, CBL, CRKL
